# plasma membrane copper ion transport

Organism: Gallus gallus
Source: Gene Ontology annotations
Aspect: biological process
Evidence codes: IEA electronic annotation

The directed movement of copper ions across the plasma membrane.

Genes annotated directly (1):
- SLC31A1 (solute carrier family 31 member 1): involved in, IEA

Identifier: GO:0015679
Synonyms: plasma membrane copper transport
Parent terms: is a copper ion transmembrane transport
